ZNF45 (zinc finger protein 45)
Homo sapiens, ChEA3 tissue library, retina

Content: genes co-expressed with the factor in samples of this tissue

Co-expressed genes (300):
ZNF610, ZNF551, SRSF6, FAM217B, ZNF417, ZNF223, TGIF2, ZNF550, ZNF227, ZNF841, ADNP, ZNF266, SMC1A, ZC4H2, ZNF137P, PAXBP1, ZNF146, CH17-5A7.1, OGT, SS18L1, DDX17, ZNF182, ZNF235, RBM39, ZFP30,
C21orf91, PHF6, RGL4, RBM41, ZNF211, INTS6L, RBBP9, ZNF112, SPIN4, RBMX, ZNF160, ZNF134, NUDT21, SPIN3, CARD8, DPY19L3, RAB11FIP1P1, ZNF20, TTC3, ZNF75D, ZNF846, JADE3, ZNF558, PIGA, IPO5P1,
LTN1, CASC3, ZNF83, SON, ZNF682, ZNF565, ZMAT1, RIBC2, NONO, MSL1, ZNF260, CWC25, ZNF175, MTCL2, ZNF711, KRABD4, HNRNPA2B1, LUC7L3, MIS12, SYNRG, PAFAH1B1, ZNF586, LL22NC03-80A10.6, MBTD1, CBX1,
YPEL1, ZIC3, TTI1, SLC25A17, CTD-2561J22.3, EWSR1, RP11-419C5.2, ZNF443, DCAF7, ZNF738, ZNF781, METTL16, ZNF507, ZNF627, ZNF222, RNFT1, ZNF133, ZNF548, SRRM2, CTPS2, STX16-NPEPL1, PLCG1, RTL5, SRRD, C20orf96,
ZNF304, ZNF461, ZNF337, AC006449.1, AC006449.2, NINL, ZNF830, ZNF226, RPAIN, AC074141.3, ZNF587, ZNF607, ELP2, ZNF343, CTA-246H3.11, CNTROB, SETD4, PNN, ZNF329, CASP2, ZNF776, DDX5, LOC102724594, CH17-258A22.4, ZIK1,
THOC2, ZNF180, DNMT3B, ST8SIA2, RPL23AP81, ZBTB33, HEATR6, ZNF833P, TMSB15B, ZNF154, HMGXB4, PCDH19, ACIN1, ZNF528, TSLIG3B, CXCL13, ZCCHC18, FUS, VN1R108P, SPAG9, MCM3AP, TEX14BP, SMARCE1, IGLV5-52, SRSF5,
POLG2, LAS1L, RP11-15H20.8, HNRNPA1L3, ARK2C, NPIPA7, OFD1, ZC3H7A, HNRNPA3, ANKFY1, ACTR5, BRD7, ZNF681, ZNF397, ZNF280C, WSB1, TARDBP, TEFM, GABPA, KIAA0753, BNIP3P9, WDR82, NCOA5, SMAD4, ZFP90,
GPR173, ZNF69, SMIM17, SOCS7, SYTL4, AMOT, KIZ, ZNF816, ZNF74, SUGP2, CRKL, RBM12, ZNF749, RP5-981L23.2, ZNF587B, NUDT11, CYP2D6, AC084219.2, CBFA2T2, RP11-258C19.4, NCBP3, ZNF559, RAB28P5, CRYZL1, DONSON,
ARMCX5, HNRNPH3, ASXL1, DRICH1, BRWD3, MKS1, ZNF614, TMEM170A, ZNF8, FMR1, PKNOX1, ZNF285BP, MED1, GOLGA6L4, IST1, SPRY3, KDM6A, RP11-242D8.2, EIF3L, DLG3, POLR3F, ZNF778, DDX39B, USP43, OLIG2,
RNF24, CCDC93, TCP11X2, ZNF207, RAB9B, MTMR4, NUDT10, ZNF420, CHKB, SAFB, HMGN1, H1-0, YWHAE, CCP110, MUM1, ZNF404, ZNF302, VN1R83P, RAE1, RP11-722G7.1, HMGB3, AMER1, ILF3, PITPNB, EIF4G2,
SCML2P2, ZNF320, RALGAPB, GK, RP11-266L9.6, ZNF664, CTD-2027I19.2, AF011889.5, THOC1, KHNYN, RBFOX2, NXF2B, DYNC1LI2, TRA2A, DNAAF9, NPIPA5, SCML2, DDX42, ZNF567, ZNF81, SRSF1, TBX21, LSM14B, ZNF232, RPL7AP10,
GOLGA6L9, HNRNPA1, ANKHD1-EIF4EBP3, ZFP28, NPIPP1, CRNKL1, TAF4, RBM25, ATP7A, ZNF708, ZNF491, RP4-669P10.19, ZNF256, NREP, CASK, RIMKLB, SLC7A3, SPCS2, ZNF606, MAGEA8, RPRD1B, ZNF177, SNRPD3, PLP1, AC240274.1
